Organism: Homo sapiens
Source: Rat Genome Database disease ontology annotations
Evidence codes: EXP inferred from experiment; IAGP association of genotype and phenotype

Genes annotated directly (1):
- NRAS (NRAS proto-oncogene, GTPase): EXP from CTD; IAGP from ClinVar; IAGP from OMIM; 11 more

Disease: Noonan syndrome 6
A Noonan syndrome that has material basis in heterozygous mutation in the NRAS gene on chromosome 1p13.
Identifier: DOID:0060584
Synonyms: NS6
Parent terms: is a autosomal dominant disease; is a Noonan syndrome
